Organism: Homo sapiens
Source: Harmonizome dataset InterPro Predicted Protein Domain Annotations
Set type: protein domain
Association: protein-protein domain associations by sequence similarity to domain signatures
Measurement: association by computational motif search

Genes (7):
- CDKAL1 (CDKAL1 threonylcarbamoyladenosine tRNA methylthiotransferase)
- LIAS (lipoic acid synthetase)
- CDK5RAP1 (CDK5RAP1 mitochondrial tRNA methylthiotransferase)
- MOCS1 (molybdenum cofactor synthesis 1)
- RSAD1 (radical S-adenosyl methionine domain containing 1)
- ELP3 (elongator acetyltransferase complex subunit 3)
- RSAD2 (radical S-adenosyl methionine domain containing 2)

Gene set: Elongator protein 3/MiaB/NifB
Link: https://www.ebi.ac.uk/interpro/entry/IPR006638
